intermediate filament cytoskeleton (GO:0045111)
Caenorhabditis elegans, WormEnrichr library GO Cellular Component AutoRIF Predicted zscore

Set type: genes predicted for the term from their co-expression with genes already linked to it

Genes (200):
ace-2, acy-3, ajm-1, alp-1, ampd-1, apa-2, atgp-1, atn-1, bam-2, bar-1, bli-3, blmp-1, C01B10.11, C14B9.2, C14H10.3, C18B2.5, C34F6.10, cdh-1, ceh-18, clc-8, cor-1, cpna-1, cst-2, ctsa-2, dapk-1,
deb-1, dec-7, dep-1, dhcr-24, dlk-1, dnbp-1, dpf-1, dre-1, dys-1, eat-17, eat-6, eef-1A.2, egl-10, egl-15, egl-19, egl-44, egl-8, emb-9, eps-8, exc-5, exc-7, F07A11.4, F09B12.3, F10G8.8, F13D2.1,
F14B8.5, F21C10.7, F36G3.1, F43B10.1, F54D1.6, F55H12.3, fbl-1, fdgt-1, fln-2, frm-3, frm-7, fut-8, gei-1, gldi-9, gly-6, gon-1, grh-1, haf-4, haf-9, hda-4, hif-1, hir-1, hlb-1, hum-4, hum-6,
ifa-1, ifb-1, ifb-2, ifd-1, ifo-1, ifp-1, inx-13, inx-16, inx-5, itx-1, jac-1, jph-1, K03B8.6, K09A9.6, kcc-1, kcc-2, ketn-1, kin-2, kin-29, kin-36, klp-4, kola-1, lec-3, let-2, let-805,
lev-10, lev-11, lim-8, lim-9, lin-14, mans-2, maph-1.1, math-26, mbl-1, mca-2, mca-3, mct-4, mig-6, mlc-1, mlk-1, mrp-1, mup-2, mup-4, mxt-1, myo-3, ncr-1, ncx-2, nep-17, nep-2, nep-22,
nhl-1, nhr-41, nhx-8, nkb-1, nkb-3, nra-4, nrfl-1, oac-46, pan-1, par-1, pat-12, pat-2, pcp-3, pept-1, pes-7, plc-1, plx-2, pqn-35, prmn-1, ptc-3, ptp-1, R07E3.1, R09H10.5, rbc-1, rig-6,
rskn-2, saeg-1, shn-1, slo-1, sma-5, sma-9, smp-2, soc-2, sorb-1, syg-1, T04B8.5, T12D8.9, T19D12.1, T21B6.3, T23E7.2, T23F2.2, tag-278, tag-343, tax-6, tln-1, tmem-24, tpa-1, trak-1, tub-2, twk-8,
unc-116, unc-36, unc-44, unc-52, unc-53, unc-68, unc-70, unc-73, unc-82, unc-83, vab-10, vab-19, vha-11, vha-12, vha-15, vha-20, vha-5, W05F2.4, wdr-62, Y16B4A.2, Y54F10AM.8, Y65B4BL.1, ZC190.4, zfh-2, zoo-1
